Organism: Mus musculus
Source: Alliance of Genome Resources curated wild-type expression
Aspect: anatomical structure

Genes expressed here (1):
- Aqp1 (aquaporin 1): (TS28, immunohistochemistry) PMID:12031518

Further genes annotated to more specific terms (2):
- Cldn9 (claudin 9)
- Diaph2 (diaphanous related formin 2)

Structure: perilymphatic channel
Identifier: EMAPA:35677
Parent terms: part of inner ear
Child terms with annotated genes: scala media (2)
